Organism: Danio rerio
Source: Alliance of Genome Resources disease annotations
Evidence codes: IEA electronic annotation

Associated genes (2):
- tacr3a (tachykinin receptor 3a): implicated via orthology, IEA based on TACR3 (Hsa), Tacr3 (Mmu)
- tacr3l (tachykinin receptor 3-like): implicated via orthology, IEA based on TACR3 (Hsa), Tacr3 (Mmu)

Disease: hypogonadotropic hypogonadism 11 with or without anosmia
A hypogonadotropic hypogonadism that has material basis in homozygous mutation in the TACR3 gene on chromosome 4q24.
Identifier: DOID:0090071
Synonyms: HH11; TACR3-related condition
Parent terms: is a autosomal recessive disease; is a hypogonadotropic hypogonadism; is a Olfaction Disorders
